tRNA threonylcarbamoyladenosine dehydratase activity
Dictyostelium discoideum, Gene Ontology annotations

Catalysis of the ATP-dependent dehydration of t6A to form cyclic t6A.

Identifier: GO:0061503
Parent terms: is a hydro-lyase activity; is a catalytic activity, acting on a tRNA
Aspect: molecular function
Evidence codes: IBA biological aspect of ancestor

Genes annotated directly (1):
- DDB_G0268496 (hypothetical protein): enables, IBA
